Organism: Homo sapiens
Source: DSigDB
Evidence: kinase inhibitor profiling, Roche panel

Targets (2):
- GSK3B (glycogen synthase kinase 3 beta): Ki 7.94328 nM
- GSK3A (glycogen synthase kinase 3 alpha): Ki 10.0 nM

Compound: Kinome_2286
